Organism: Homo sapiens
Source: Enrichr library Rummagene signatures
Set type: gene sets mined from supplementary tables of open-access papers
Resource: https://rummagene.com/

Labelled down (123):
- RERE (arginine-glutamic acid dipeptide repeats)
- SHROOM2 (shroom family member 2)
- SDC4 (syndecan 4)
- TMED2 (transmembrane p24 trafficking protein 2)
- AARS1 (alanyl-tRNA synthetase 1)
- UBP1 (upstream binding protein 1)
- BCL2L2 (BCL2 like 2)
- CTBP2 (C-terminal binding protein 2)
- MYCBP2 (MYC binding protein 2)
- MYH9 (myosin heavy chain 9)
- SLC9D1 (solute carrier family 9 member D1)
- LRBA (LPS responsive beige-like anchor protein)
- MLLT3 (MLLT3 super elongation complex subunit)
- FHIP1A (FHF complex subunit HOOK interacting protein 1A)
- GPT2 (glutamic--pyruvic transaminase 2)
- TBCEL (tubulin folding cofactor E like)
- ACTR2 (actin related protein 2)
- ZFAND3 (zinc finger AN1-type containing 3)
- DOCK1 (dedicator of cytokinesis 1)
- CIRBP (cold inducible RNA binding protein)
- GLT1D1 (glycosyltransferase 1 domain containing 1)
- VPS18 (VPS18 core subunit of CORVET and HOPS complexes)
- HMGCS1 (3-hydroxy-3-methylglutaryl-CoA synthase 1)
- TIMMDC1 (translocase of inner mitochondrial membrane domain containing 1)
- STK40 (serine/threonine kinase 40)
- MMP16 (matrix metallopeptidase 16)
- SLC22A3 (solute carrier family 22 member 3)
- RAB6D (RAB6D, member RAS oncogene family)
- ACIN1 (apoptotic chromatin condensation inducer 1)
- STK16 (serine/threonine kinase 16)
- TPM4 (tropomyosin 4)
- DENND1B (DENN domain containing 1B)
- SQSTM1 (sequestosome 1)
- PRKCE (protein kinase C epsilon)
- CEP128 (centrosomal protein 128)
- DUSP22 (dual specificity phosphatase 22)
- APP (amyloid beta precursor protein)
- ARHGEF12 (Rho guanine nucleotide exchange factor 12)
- NAP1L4 (nucleosome assembly protein 1 like 4)
- TDRD3 (tudor domain containing 3)
- CDK4 (cyclin dependent kinase 4)
- RPS3 (ribosomal protein S3)
- RAB6A (RAB6A, member RAS oncogene family)
- PRKCSH (PRKCSH beta subunit of glucosidase II)
- VTI1B (vesicle transport through interaction with t-SNAREs 1B)
- ZNF292 (zinc finger protein 292)
- TPT1 (tumor protein, translationally-controlled 1)
- TPT1P8 (TPT1 pseudogene 8)
- STX1A (syntaxin 1A)
- SPECC1L (sperm antigen with calponin homology and coiled-coil domains 1 like)
- FADS2 (fatty acid desaturase 2)
- TSLIG3A (tRNA splicing ligase complex subunit 3A)
- KRABD5 (KRAB domain containing 5)
- AFF3 (ALF transcription elongation factor 3)
- PLEKHA2 (pleckstrin homology domain containing A2)
- ACVR1B (activin A receptor type 1B)
- PDAP1 (PDGFA associated protein 1)
- ME1 (malic enzyme 1)
- GNB1 (G protein subunit beta 1)
- PUM1 (pumilio RNA binding family member 1)
- AZIN1 (antizyme inhibitor 1)
- CSF2RB (colony stimulating factor 2 receptor subunit beta)
- CWC27 (CWC27 spliceosome associated cyclophilin)
- SMARCA5 (SNF2 related chromatin remodeling ATPase 5)
- EIF4B (eukaryotic translation initiation factor 4B)
- CPNE8 (copine 8)
- RBM39 (RNA binding motif protein 39)
- HNRNPA2B1 (heterogeneous nuclear ribonucleoprotein A2/B1)
- SREBF2 (sterol regulatory element binding transcription factor 2)
- USP48 (ubiquitin specific peptidase 48)
- SNX1 (sorting nexin 1)
- MTDH (metadherin)
- EXTL3 (exostosin like glycosyltransferase 3)
- SRSF5 (serine and arginine rich splicing factor 5)
- SAMD8 (sterile alpha motif domain containing 8)
- EIF4A2 (eukaryotic translation initiation factor 4A2)
- SLC3A2 (solute carrier family 3 member 2)
- HNRNPM (heterogeneous nuclear ribonucleoprotein M)
- MIB1 (MIB E3 ubiquitin protein ligase 1)
- LPAR3 (lysophosphatidic acid receptor 3)
- RCN1 (reticulocalbin 1)
- RAB6C (RAB6C, member RAS oncogene family)
- SUSD1 (sushi domain containing 1)
- CPSF6 (cleavage and polyadenylation specific factor 6)
- TULP4 (TUB like protein 4)
- PABPN1 (poly(A) binding protein nuclear 1)
- DDX17 (DEAD-box helicase 17)
- CNN2 (calponin 2)
- PCCA (propionyl-CoA carboxylase subunit alpha)
- UBQLN1 (ubiquilin 1)
- AKNAD1 (AKNA domain containing 1)
- TRIP12 (thyroid hormone receptor interactor 12)
- FGGY (FGGY carbohydrate kinase domain containing)
- SND1 (staphylococcal nuclease and tudor domain containing 1)
- RSRC1 (arginine and serine rich coiled-coil 1)
- UBAP2 (ubiquitin associated protein 2)
- CBFA2T2 (CBFA2/RUNX1 partner transcriptional co-repressor 2)
- PPP6R2 (protein phosphatase 6 regulatory subunit 2)
- EWSR1 (EWS RNA binding protein 1)
- ZNF827 (zinc finger protein 827)
- PKD1 (polycystin 1, transient receptor potential channel interacting)
- PIP5K1A (phosphatidylinositol-4-phosphate 5-kinase type 1 alpha)
- FNDC3B (fibronectin type III domain containing 3B)
- RANBP9 (RAN binding protein 9)
- YARS1 (tyrosyl-tRNA synthetase 1)
- TMEM135 (transmembrane protein 135)
- CDYL2 (chromodomain Y like 2)
- DNAJC11 (DnaJ heat shock protein family (Hsp40) member C11)
- PITPNA (phosphatidylinositol transfer protein alpha)
- RAD23B (RAD23 nucleotide excision repair protein B)
- MAN1A2 (mannosidase alpha class 1A member 2)
- WDR37 (WD repeat domain 37)
- ATP13A1 (ATPase 13A1)
- CDK8 (cyclin dependent kinase 8)
- BICD2 (BICD cargo adaptor 2)
- CCDC47 (coiled-coil domain containing 47)
- DDIT4 (DNA damage inducible transcript 4)
- LAMA3 (laminin subunit alpha 3)
- EEF1A1P5 (eukaryotic translation elongation factor 1 alpha 1 pseudogene 5)
- EEF1A1 (eukaryotic translation elongation factor 1 alpha 1)
- KNOP1 (lysine rich nucleolar protein 1)
- PRKACB (protein kinase cAMP-activated catalytic subunit beta)
- ZBTB16 (zinc finger and BTB domain containing 16)

Set: PMC6656767-41598 2019 47189 MOESM3 ESM.xlsx-DOWN-Unnamed 13
Study: PMC6656767
